Organism: Homo sapiens
Source: Rat Genome Database disease ontology annotations
Evidence codes: IAGP association of genotype and phenotype

Genes annotated directly (1):
- LMNA (lamin A/C): IAGP from ClinVar PMID:10739764; IAGP from ClinVar PMID:11102526; IAGP from ClinVar PMID:17377071; 1 more

Further genes annotated to more specific terms (49):
- ACTN2 (actinin alpha 2)
- ANK3 (ankyrin 3)
- ASIC2 (acid sensing ion channel subunit 2)
- BAG3 (BAG cochaperone 3)
- BANF1 (barrier to autointegration nuclear assembly factor 1)
- DMD (dystrophin)
- DOT1L (DOT1 like histone lysine methyltransferase)
- DSC2 (desmocollin 2)
- DSG2 (desmoglein 2)
- DSG2-AS1 (DSG2 antisense RNA 1)
- DSP (desmoplakin)
- EEF1E1 (eukaryotic translation elongation factor 1 epsilon 1)
- EMD (emerin)
- FLNC (filamin C)
- FST (follistatin)
- GH1 (growth hormone 1)
- IGF1 (insulin like growth factor 1)
- LOC126805877
- LOC129931597
- LPL (lipoprotein lipase)
- MTX2 (metaxin 2)
- MYBPC3 (myosin binding protein C3)
- MYH6 (myosin heavy chain 6)
- MYH7 (myosin heavy chain 7)
- MYPN (myopalladin)
- NEXN (nexilin F-actin binding protein)
- NFATC2 (nuclear factor of activated T cells 2)
- PDGFRB (platelet derived growth factor receptor beta)
- POLD1 (DNA polymerase delta 1, catalytic subunit)
- POLR3A (RNA polymerase III subunit A)
- PYCR1 (pyrroline-5-carboxylate reductase 1)
- RAPGEF5 (Rap guanine nucleotide exchange factor 5)
- RBM20 (RNA binding motif protein 20)
- SCN5A (sodium voltage-gated channel alpha subunit 5)
- SEMA3E (semaphorin 3E)
- SIRT6 (sirtuin 6)
- SLC25A24 (solute carrier family 25 member 24)
- SLC27A4 (solute carrier family 27 member 4)
- SPRTN (SprT-like N-terminal domain)
- SUN1 (Sad1 and UNC84 domain containing 1)
- SYNE1 (spectrin repeat containing nuclear envelope protein 1)
- SYNE2 (spectrin repeat containing nuclear envelope protein 2)
- TAFAZZIN (tafazzin, phospholipid-lysophospholipid transacylase)
- TMEM43 (transmembrane protein 43)
- TMPO (thymopoietin)
- TTN (titin)
- UNC45B (unc-45 myosin chaperone B)
- VCPIP1 (valosin containing protein interacting protein 1)
- ZMPSTE24 (zinc metallopeptidase STE24)

Disease: Laminopathies
Genetic diseases caused by mutations of the lamin A/C gene (LMNA): dystrophies of skeletal and/or cardiac muscles, and partial lipodystrophies.
Identifier: DOID:9006138
Synonyms: laminopathy
Parent terms: is a genetic disease
Child terms with annotated genes: restrictive dermopathy (4); familial partial lipodystrophy type 2 (1); Charcot-Marie-Tooth disease type 2B1 (1); dilated cardiomyopathy 1A (30); congenital muscular dystrophy due to LMNA mutation (1); dilated cardiomyopathy-hypergonadotropic hypogonadism syndrome (1); progeria (17); Heart-Hand Syndrome, Slovenian Type (1); Autosomal Emery-Dreifuss Muscular Dystrophy (3)
